Organism: Xenopus laevis
Source: Gene Ontology annotations
Aspect: biological process
Evidence codes: ISS sequence or structural similarity

Genes annotated directly: acts upstream of or within, ISS (4):
cep41.S, ift70a.S, cep41.L, cfap20.S

GO term: protein polyglutamylation
The addition of one or more alpha-linked glutamyl units to the gamma carboxyl group of peptidyl-glutamic acid.
Identifier: GO:0018095
Parent terms: is a peptidyl-glutamic acid modification
